syndromic X-linked intellectual disability Snyder type
Xenopus tropicalis, Alliance of Genome Resources disease annotations

A syndromic X-linked intellectual disability characterized by mild to profound intellectual disability, facial asymmetry, marfanoid habitus, asthenic habitus, unsteady gait, thickened lower lip, nasal dysarthic speech, narrow or cleft palate, osteoporosis, kyphoscoliosis, long great toes, short stature, pectus carinatum, and myopia that has material basis in mutation in the SMS gene on chromosome Xp22.

Identifier: DOID:0060802
Synonyms: MRXSSR; SMS-related condition; SMS-related disorder; Snyder-Robinson mental retardation syndrome; Snyder-Robinson syndrome; spermine synthase deficiency
Parent terms: is a syndromic X-linked intellectual disability; is a X-linked recessive disease
Evidence codes: IEA electronic annotation

Associated genes (1):
- sms (spermine synthase): implicated via orthology, IEA based on SMS (Hsa), Sms (Dme)
